Organism: Homo sapiens
Source: Harmonizome dataset GO Cellular Component Annotations 2015
Set type: cellular component

Genes (59):
SESTD1 RYR2 HERPUD1 CAMK2D CATSPER3 CACNG3 TRDN PKD2L1 CASQ2 CACNA1A CATSPER4 PRKACA MCUB CATSPERB SMDT1 CATSPERG CACNB2 MICU1 CACNB1 CACNG4 TRPC4 CACNA1B CACNG6 CATSPER1 PTPA
CACNA2D1 CACNA2D3 PDE4B CACNA1F CACNA2D4 NOS1 CACNG2 PDE4D CACNA1G PKD1L1 PPM1A NOS1AP CACNG8 CACNG1 TRPC5 AKAP6 HSPA2 CACNB3 CACNA1C CATSPER2 CACNB4 ATP2A1 CACNA1E CACNA1I CACNA1D
CACNA2D2 CATSPERE CATSPERD MCU MICU2 CACNA1S CACNG7 FKBP1B CACNA1H

Set: calcium channel complex
An ion channel complex through which calcium ions pass. (Gene Ontology, GO_0034704)
Link: http://amigo.geneontology.org/amigo/term/GO:0034704
